Organism: Candida albicans SC5314
Source: Gene Ontology annotations
Aspect: cellular component
Evidence codes: IBA biological aspect of ancestor

Genes annotated directly (1):
- HYR3 (Hyr3p): is active in, IBA

Further genes annotated to more specific terms (168):
ADH1, AHP1, ALS1, ALS2, ALS3, ALS4, ALS5, ALS6, ALS7, ALS9, APE2, ATC1, ATP1, BGL2, BMH1, BUD2, C5_02110W_A, CAALFM_C102330CA, CAALFM_C113290WA, CAALFM_C401220CA, CAALFM_C401420WA, CAALFM_C700190WA, CAALFM_CR08380CA, CAALFM_CR08480CA, CAT1,
CCW14, CDC19, CEF3, CHT1, CHT2, CHT3, CIS301, CIS302, CIS303, CIS304, CIS308, CIS312, CRD2, CRH11, CRH12, CSA1, CSH1, CSP1, CSP2, CSP37, CYC3, CYP1, DDR48, DFG5, DOT4,
DSE1, EAP1, EBP1, ECE1, ECM33, ECM331, EFT2, ENO1, FBA1, GAP1, GLX3, GPH1, GPM1, GPM2, HEM13, HSP12, HSP70, HSP90, HWP1, HWP2, HYR1, HYR4, IFF11, IFF3, IFF4,
IFF5, IFF6, IFF8, IFF9, INO1, IPP1, KRE9, MET15, MET6, MP65, NOT5, PDC11, PGA10, PGA13, PGA30, PGA31, PGA4, PGA45, PGA5, PGA52, PGA59, PGA6, PGA62, PGK1, PHO112,
PHO113, PHO114, PHR1, PHR2, PHR3, PIR1, PIR32, PLB5, PRA1, PRT1, PST2, PTH1, RAX2, RBE1, RBR3, RBT1, RBT5, RHD3, ROM2, RPL14, RPL23A, RPL38, RPS1, RPS13, RPS14B,
RPS20, RPS3, RPS6A, RSR1, SAM2, SAP1, SAP10, SAP2, SAP3, SAP4, SAP5, SAP6, SAP7, SAP8, SAP9, SCW11, SCW4, SDH2, SIM1, SOD4, SOD5, SRB1, SSA2, SSB1, SSC1,
SSR1, SUN41, TAL1, TDH3, TEF1, TEF2, TKL1, TOS1, TPI1, TSA1, TSA1B, UGP1, UTR2, WH11, WSC1, XYL2, YPS7, YWP1

GO term: cell wall
The rigid or semi-rigid envelope lying outside the cell membrane of plant, fungal, most prokaryotic cells and some protozoan parasites, maintaining their shape and protecting them from osmotic lysis. In plants it is made of cellulose and, often, lignin; in fungi it is composed largely of polysaccharides; in bacteria it is composed of peptidoglycan; in protozoan parasites such as Giardia species, it's made of carbohydrates and proteins.
Identifier: GO:0005618
Parent terms: is a external encapsulating structure
Child terms with annotated genes: fungal-type cell wall (169); spore wall (3)
